HuGE Navigator Gene-Phenotype Associations
Organism: Homo sapiens
Source: Harmonizome
Gene-phenotype associations extracted from published GWAS by automated text-mining

## Sleep Disorders, Intrinsic
Genes: PRKN

## Stereotypic Movement Disorder
A specific developmental disorder that is characterized by repeated, rhythmic, purposeless movements or activities such as head banging, nail biting, or body rocking. (Human Disease Ontology, DOID_2303)
Genes: MECP2, SLC1A1

## Forearm Injuries
Genes: APOE, MTHFR

## Psychosexual Development
Genes: AR

## Persistent Hyperinsulinemia Hypoglycemia of Infancy
A carbohydrate metabolic disorder that involves low blood glucose resulting from an excess of insulin. (Human Disease Ontology, DOID_13317)
Genes: ABCC8, GCK, GLUD1, HNF4A, KCNJ11

## Leishmaniasis, Mucocutaneous
Genes: CCL2, CCR5

## Epistaxis
Epistaxis, or nosebleed, refers to a hemorrhage localized in thenose. (Human Phenotype Ontology, HP_0000421)
Genes: ACVRL1, ENG, F2, F5, ITGB3, MTHFR

## REM Sleep Behavior Disorder
A sleep disorder that involves abnormal behavior including the acting out of violent or dramatic dreams during the sleep phase with rapid eye movement. (Human Disease Ontology, DOID_9091)
Genes: HLA-DQB1

## Cerebellar Diseases
Genes: C9orf72, CC2D2A, CYP2C9, OPHN1

## Deficiency Diseases
Genes: ACADM, BRAF, GPX1, ITPA, LCT

## Trauma, Nervous System
Genes: F2, F5, MTHFR

## Cleidocranial Dysplasia
An osteochondrodysplasia that has_material_basis_in mutations in the RUNX2 gene which results_in undeveloped or absent located_in clavicle along with delayed closing of fontanels in the located_in skull. (Human Disease Ontology, DOID_13994)
Genes: RUNX2

## Choline Deficiency
Genes: BHMT, CHDH, MTHFR, PEMT

## Hearing Loss, High-Frequency
Genes: GJB2, GJB6, GSTM1, GSTT1, NAT2, SLC26A4

## Postpartum Hemorrhage
Significant maternal haemorrhage/blood loss following deilvery of a child. (Human Phenotype Ontology, HP_0011891)
Genes: F2, F5

## Fibromatosis, Abdominal
Genes: APC, CTNNB1

## Endocardial Cushion Defects
Genes: VEGFA

## Glycogen Storage Disease Type III
Genes: AGL

## Idiopathic Interstitial Pneumonias
Genes: ABCA3, HLA-A, HLA-B, MUC1, SFTPD

## Anemia, Refractory, with Excess of Blasts
Genes: ASXL1, DNMT3A, RUNX1, SF3B1

## Touch
Genes: ARID1B, METTL4, ZPLD1

## Endometritis
Genes: HLA-DQA1, HLA-DQB1, TLR1, TLR2, TLR4, TLR6

## Glycogen Storage Disease Type I
A glycogen storage disease that has_material_basis_in deficiency of the glucose-6-phosphatase enzyme which impairs the ability of the liver to produce free glucose from glycogen and from gluconeogenesis and is characterized by accumulation of glycogen and fat in the liver and kidneys, resulting in hepatomegaly and renomegaly. (Human Disease Ontology, DOID_2749)
Genes: G6PC1, G6PD, SLC37A4, UGT1A1

## Tooth Mobility
Genes: IL1A, IL1B

## Tonsillar Neoplasms
Genes: EGFR, KRAS

## Rhabdomyosarcoma, Alveolar
Genes: HRAS, NRAS, PIK3CA

## Thyroid Hormone Resistance Syndrome
OMIM mapping confirmed by DO. [LS]. (Human Disease Ontology, DOID_11633)
Genes: THRB

## Multiple Endocrine Neoplasia Type 2b
An autosomal dominant disease characterized by medullary thyroid carcinoma, pheochromocytoma, multiple mucosal neuromas and intestinal ganglioneuromas, and often a marfanoid habitus and other skeletal abnormalities. (Human Disease Ontology, DOID_10016)
Genes: RET

## Nut Hypersensitivity
Genes: HLA-A, HLA-B, HLA-DQB1, HLA-DRB1, STAT6

## Neoplasms, Complex and Mixed
Genes: BRAF, EGFR, KIT, RET

